Organism: Homo sapiens
Source: Alliance of Genome Resources disease annotations
Evidence codes: IAGP association of genotype and phenotype

Associated genes (2):
- RMRP (RNA component of mitochondrial RNA processing endoribonuclease): implicated, IAGP
- SFRP4 (secreted frizzled related protein 4): implicated, IAGP

Further genes annotated to more specific terms (10):
SRP54 PTH1R PES1 RPL3 LRRK1 SERPINI2 EFL1 SBDS EIF6 COL10A1

Disease: metaphyseal dysplasia
An osteochondrodysplasia that is characterized by abnormally broad ends of the arm and leg long bones resembling a boat oar or paddle due to enlargement of the spongy inner layer of bone.
Identifier: DOID:0080019
Synonyms: Bakwin-Krida syndrome; Edwin Pyle disease; metaphyseal dysplasia, Pyle type; metaphyseal dysplasia with little involvement of the cranial bones; PYL; Pyle's disease
Parent terms: is a osteochondrodysplasia
Child terms with annotated genes: Shwachman-Diamond syndrome (7); Jansen's metaphyseal chondrodysplasia (1); Schmid metaphyseal chondrodysplasia (1); osteosclerotic metaphyseal dysplasia (1)
